Transcription factor: Ncor1 (nuclear receptor co-repressor 1) (part 2 of 4)
Species: Mus musculus
Database: TFLink, small- and large-scale evidence

Targets, continued:
Dusp26, Dusp28, Dusp3, Dusp4, Dusp5, Dusp6, Dusp7, Dusp8, Dusp9, Dut, Dux, Duxbl1, Duxf3, Dvl1, Dvl2, Dvl3, Dxo, Dym, Dync1h1, Dync1i1, Dync1i2, Dync1li1, Dync2h1, Dync2i1, Dync2li1,
Dynll1, Dynll2, Dynlrb1, Dynlt1, Dynlt2b, Dynlt3, Dynlt4, Dyrk1a, Dyrk1b, Dyrk2, Dyrk3, Dzank1, Dzip1, Dzip3, E030018B13Rik, E030025P04Rik, E030030I06Rik, E130114P18Rik, E130208F15Rik, E2f1, E2f2, E2f3, E2f4, E2f5, E2f6,
E2f7, E2f8, E4f1, Eaf1, Eaf2, Eapp, Ears2, Ebag9, Ebf1, Ebf2, Ebf3, Ebf4, Ebi3, Ebna1bp2, Ebp, Ebpl, Ecd, Ece1, Ece2, Ecel1, Ech1, Echdc1, Echdc2, Echdc3, Echs1,
Eci1, Eci2, Eci3, Ecm1, Ecpas, Ecscr, Ecsit, Eda, Eda2r, Edaradd, Edc3, Edc4, Edem1, Edem2, Edem3, Edf1, Edil3, Edn1, Ednrb, Edrf1, Eea1, Eed, Eef1a1, Eef1akmt1, Eef1akmt2,
Eef1akmt3, Eef1akmt4, Eef1b2, Eef1d, Eef1e1, Eef1g, Eef2, Eef2k, Eef2kmt, Eefsec, Eeig1, Eeig2, Eepd1, Efcab11, Efcab14, Efcab6, Efcab7, Efcab9, Efcc1, Efemp2, Efhb, Efhc1, Efhd2, Efl1, Efna1,
Efna2, Efna3, Efna5, Efnb1, Efnb2, Efr3a, Efr3b, Eftud2, Egf, Egfem1, Egfl7, Egflam, Egfr, Egln1, Egln2, Egln3, Egr1, Egr2, Egr3, Ehbp1, Ehbp1l1, Ehd1, Ehd2, Ehd3, Ehd4,
Ehhadh, Ehmt1, Ehmt2, Ei24, Eid1, Eid2, Eif1, Eif1a, Eif1ad, Eif1ax, Eif1b, Eif2a, Eif2ak1, Eif2ak2, Eif2ak3, Eif2ak4, Eif2b1, Eif2b2, Eif2b3, Eif2b4, Eif2b5, Eif2d, Eif2s1, Eif2s2, Eif2s3x,
Eif2s3y, Eif3a, Eif3b, Eif3c, Eif3d, Eif3e, Eif3f, Eif3g, Eif3h, Eif3i, Eif3j1, Eif3k, Eif3l, Eif3m, Eif4a1, Eif4a2, Eif4a3, Eif4b, Eif4e, Eif4e2, Eif4e3, Eif4ebp1, Eif4ebp2, Eif4ebp3, Eif4enif1,
Eif4g1, Eif4g2, Eif4g3, Eif4h, Eif5, Eif5a, Eif5a2, Eif5b, Eif6, Eipr1, Elac1, Elac2, Elane, Elapor1, Elapor2, Elavl1, Elavl2, Elavl4, Elf1, Elf2, Elf3, Elf4, Elfn1, Elfn2, Elk1,
Elk3, Elk4, Ell, Ell2, Ell3, Elmo1, Elmo2, Elmo3, Elmod1, Elmod2, Elmod3, Eln, Eloa, Elob, Eloc, Elof1, Elovl1, Elovl2, Elovl3, Elovl4, Elovl5, Elovl6, Elovl7, Elp1, Elp2,
Elp3, Elp4, Elp5, Elp6, Emc1, Emc10, Emc2, Emc3, Emc4, Emc6, Emc7, Emc8, Emc9, Emcn, Emd, Eme1, Eme2, Emg1, Emilin1, Emilin2, Emilin3, Eml1, Eml2, Eml3, Eml4,
Eml6, Emp1, Emp2, Emp3, Emsy, Emx1, Emx2, En1, Enah, Enc1, Endod1, Endog, Endov, Eng, Engase, Enho, Enkd1, Enkur, Eno1, Eno2, Eno3, Eno4, Enoph1, Enox1, Enox2,
Enpep, Enpp1, Enpp3, Enpp4, Ensa, Enthd1, Entpd1, Entpd2, Entpd5, Entpd6, Entpd7, Entpd8, Entr1, Entrep3, Eny2, Eogt, Ep300, Ep400, Epas1, Epb41, Epb41l1, Epb41l2, Epb41l3, Epb41l4b, Epb41l5,
Epb42, Epc1, Epc2, Epg5, Epha1, Epha2, Epha3, Epha4, Epha5, Epha6, Epha7, Ephb1, Ephb3, Ephb4, Ephb6, Ephx1, Ephx2, Ephx3, Epm2a, Epm2aip1, Epn1, Epn2, Epo, Epop, Epor,
Eprs1, Eps15, Eps15l1, Eps8, Eps8l2, Eral1, Erap1, Erbb2, Erbb3, Erbb4, Erbin, Erc1, Erc2, Ercc1, Ercc2, Ercc3, Ercc4, Ercc5, Ercc6, Ercc6l2, Ercc8, Erfe, Erg, Erg28, Ergic1,
Ergic2, Ergic3, Erh, Eri1, Eri2, Eri3, Erich1, Erich2, Erlec1, Erlin1, Erlin2, Erln, Ermp1, Ern1, Ero1a, Ero1b, Erp29, Erp44, Errfi1, Esam, Esco1, Esd, Esf1, Esm1, Espl1,
Espn, Esr1, Esr2, Esrp2, Esrra, Esrrb, Esrrg, Ess2, Esx1, Esyt1, Esyt2, Etaa1, Etf1, Etfa, Etfb, Etfbkmt, Etfdh, Etfrf1, Etl4, Etnk1, Etnk2, Etnppl, Ets1, Ets2, Etv1,
Etv3, Etv4, Etv5, Etv6, Eva1a, Eva1b, Eva1c, Evc2, Evi2a, Evi2b, Evi5, Evi5l, Evl, Evpl, Evx2, Ewsr1, Exd1, Exd2, Exo1, Exo5, Exoc1, Exoc2, Exoc3, Exoc3l, Exoc3l4,
Exoc4, Exoc5, Exoc6, Exoc6b, Exoc7, Exoc8, Exog, Exosc1, Exosc2, Exosc3, Exosc4, Exosc5, Exosc7, Exosc8, Exosc9, Exph5, Ext1, Ext2, Extl1, Extl2, Extl3, Eya1, Eya3, Eya4, Ezh1,
Ezh2, Ezr, F10, F11, F11r, F12, F13b, F2, F2r, F2rl1, F3, F5, F7, F8, F8a, F9, Fa2h, Faah, Faap100, Faap20, Faap24, Fabp1, Fabp12, Fabp2, Fabp3,
Fabp4, Fabp5, Fabp7, Fabp9, Fadd, Fads1, Fads2, Fads3, Fads6, Faf1, Faf2, Fah, Fahd1, Fahd2a, Faim, Fam107a, Fam107b, Fam110a, Fam110b, Fam110c, Fam111a, Fam114a1, Fam114a2, Fam117a, Fam117b,
Fam120a, Fam120b, Fam124a, Fam131a, Fam131b, Fam131c, Fam133b, Fam135a, Fam135b, Fam13a, Fam13b, Fam13c, Fam149b, Fam151b, Fam161a, Fam161b, Fam162a, Fam167a, Fam167b, Fam168a, Fam168b, Fam169b, Fam170b, Fam171a1, Fam171a2,
Fam171b, Fam174a, Fam174c, Fam178b, Fam180a, Fam181a, Fam185a, Fam186a, Fam187b, Fam193a, Fam193b, Fam199x, Fam204a, Fam20a, Fam20b, Fam20c, Fam216a, Fam217b, Fam219a, Fam219b, Fam220a, Fam221a, Fam221b, Fam222a, Fam222b,
Fam227a, Fam227b, Fam229a, Fam229b, Fam234a, Fam234b, Fam241a, Fam241b, Fam32a, Fam3a, Fam3b, Fam3c, Fam43a, Fam47e, Fam50a, Fam50b, Fam53a, Fam53b, Fam53c, Fam72a, Fam76a, Fam76b, Fam78a, Fam78b, Fam81a,
Fam89a, Fam89b, Fam8a1, Fam90a1b, Fam91a1, Fam98a, Fam98b, Fam98c, Fan1, Fanca, Fancb, Fancc, Fancd2, Fance, Fancf, Fancg, Fanci, Fancl, Fancm, Fank1, Far1, Farp1, Farp2, Fars2, Farsa,
Farsb, Fas, Fasn, Fastk, Fastkd1, Fastkd2, Fastkd3, Fastkd5, Fat1, Fat4, Fate1, Fau, Faxc, Fbf1, Fbh1, Fbl, Fblim1, Fbln1, Fbln2, Fbln5, Fbln7, Fbn1, Fbp1, Fbp2, Fbrsl1,
Fbxl12, Fbxl13, Fbxl14, Fbxl15, Fbxl16, Fbxl17, Fbxl18, Fbxl19, Fbxl2, Fbxl20, Fbxl21, Fbxl3, Fbxl4, Fbxl5, Fbxl6, Fbxl8, Fbxl9, Fbxo10, Fbxo11, Fbxo16, Fbxo17, Fbxo2, Fbxo21, Fbxo22, Fbxo24,
Fbxo25, Fbxo28, Fbxo3, Fbxo30, Fbxo31, Fbxo32, Fbxo33, Fbxo34, Fbxo36, Fbxo38, Fbxo39, Fbxo4, Fbxo41, Fbxo42, Fbxo43, Fbxo44, Fbxo45, Fbxo46, Fbxo47, Fbxo48, Fbxo5, Fbxo6, Fbxo7, Fbxo8, Fbxo9,
Fbxw11, Fbxw17, Fbxw2, Fbxw27, Fbxw4, Fbxw5, Fbxw7, Fbxw8, Fbxw9, Fcer2a, Fcf1, Fcgbp, Fcgr1, Fcgr2b, Fcgr3, Fcgr4, Fcgrt, Fcho1, Fcho2, Fchsd1, Fchsd2, Fcna, Fcor, Fcrl1, Fcrl5,
Fcsk, Fdft1, Fdps, Fdx1, Fdx2, Fdxacb1, Fdxr, Fech, Fem1a, Fem1b, Fem1c, Fen1, Fer1l5, Ferd3l, Fermt2, Fermt3, Ferry3, Fes, Fetub, Fev, Fez1, Fez2, Fezf1, Ffar1, Ffar2,
Ffar4, Fga, Fgb, Fgd1, Fgd3, Fgd4, Fgd6, Fgf1, Fgf10, Fgf13, Fgf18, Fgf2, Fgf21, Fgf22, Fgf3, Fgf8, Fgf9, Fgfr1, Fgfr1op2, Fgfr2, Fgfr3, Fgfr4, Fgfrl1, Fgg, Fggy,
Fgl1, Fgr, Fh1, Fhad1, Fhdc1, Fhip1b, Fhip2a, Fhip2b, Fhit, Fhl2, Fhl3, Fhl4, Fhod1, Fhod3, Fibcd1, Fibin, Fibp, Ficd, Fign, Fignl1, Filip1, Filip1l, Fimp1, Fip1l1, Fis1,
Fitm2, Fiz1, Fkbp10, Fkbp11, Fkbp14, Fkbp15, Fkbp1a, Fkbp1b, Fkbp2, Fkbp3, Fkbp4, Fkbp5, Fkbp7, Fkbp8, Fkbp9, Fkrp, Fktn, Flacc1, Flad1, Flcn, Fli1, Flii, Flna, Flnc, Flot1,
Flot2, Flrt2, Flrt3, Flt1, Flt3l, Flt4, Flvcr1, Flvcr2, Flywch1, Flywch2, Fmc1, Fmn1, Fmnl1, Fmnl2, Fmnl3, Fmo1, Fmo2, Fmo4, Fmo5, Fmr1, Fn1, Fn3k, Fn3krp, Fnbp1, Fnbp1l,
Fnbp4, Fndc1, Fndc11, Fndc3a, Fndc3b, Fndc4, Fndc7, Fnip1, Fnip2, Fnta, Fntb, Focad, Folr1, Fos, Fosb, Fosl1, Fosl2, Foxa1, Foxa2, Foxa3, Foxc1, Foxc2, Foxd2, Foxe1, Foxe3,
Foxf1, Foxf2, Foxj2, Foxj3, Foxk1, Foxk2, Foxm1, Foxn2, Foxn3, Foxo1, Foxo3, Foxo4, Foxo6, Foxp1, Foxp2, Foxp4, Foxq1, Foxred1, Foxred2, Fpgs, Fpgt, Fpr1, Fra10ac1, Fras1, Frat1,
Frat2, Frem3, Frg1, Frg2f1, Frk, Frmd4a, Frmd4b, Frmd5, Frmd6, Frmd7, Frmd8, Frmpd1, Frrs1, Frs2, Frs3, Fry, Fryl, Fscn1, Fsd1l, Fsip1, Fst, Fstl1, Fstl3, Ftcd, Fth1,
Ftl1, Fto, Ftsj1, Ftsj3, Fubp1, Fubp3, Fuca1, Fuca2, Fundc1, Fundc2, Fuom, Furin, Fus, Fut10, Fut8, Fuz, Fv1, Fxn, Fxr1, Fxr2, Fxyd1, Fxyd5, Fyb1, Fyco1, Fyn,
Fyttd1, Fzd1, Fzd3, Fzd4, Fzd5, Fzd7, Fzd8, Fzd9, Fzr1, G2e3, G3bp1, G3bp2, G430095P16Rik, G6pc1, G6pc3, G6pdx, Gaa, Gab1, Gab2, Gab3, Gabarap, Gabarapl1, Gabarapl2, Gabbr1, Gabbr2,
Gabpa, Gabpb1, Gabpb2, Gabra1, Gabra2, Gabra4, Gabrb1, Gabrb3, Gabrg2, Gabrg3, Gabrr2, Gad2, Gadd45a, Gadd45b, Gadd45g, Gak, Gale, Galk1, Galk2, Galm, Galns, Galnt1, Galnt10, Galnt11, Galnt12,
Galnt13, Galnt14, Galnt15, Galnt16, Galnt17, Galnt18, Galnt2, Galnt3, Galnt4, Galnt6, Galnt7, Galnt9, Galntl5, Galr3, Galt, Gamt, Gan, Ganab, Ganc, Gap43, Gapdh, Gapdhrt, Gapdhs, Gapvd1, Gar1,
Garem2, Garin1b, Garin5a, Garnl3, Garre1, Gars1, Gart, Gas1, Gas2, Gas2l1, Gas2l3, Gas7, Gask1a, Gask1b, Gata2, Gata3, Gata3un, Gata4, Gata6, Gatad1, Gatad2a, Gatad2b, Gatb, Gatc, Gatd1,
Gatd3a, Gatm, Gba1, Gba2, Gbe1, Gbf1, Gbp10, Gbp11, Gbp2, Gbp4, Gbp5, Gbp6, Gbp7, Gbp8, Gbp9, Gbx1, Gbx2, Gc, Gcat, Gcc1, Gcc2, Gcdh, Gcfc2, Gcgr, Gch1,
Gchfr, Gck, Gckr, Gclc, Gclm, Gcm2, Gcn1, Gcnt1, Gcnt2, Gcnt4, Gcsh, Gda, Gde1, Gdf1, Gdf10, Gdf11, Gdf15, Gdf2, Gdf3, Gdf7, Gdf9, Gdi1, Gdi2, Gdnf, Gdpd1,
Gdpd5, Gdpgp1, Gem, Gemin2, Gemin4, Gemin5, Gemin6, Gemin7, Gemin8, Gen1, Get1, Get3, Get4, Gfer, Gfi1b, Gfm1, Gfm2, Gfod1, Gfod2, Gfpt1, Gfpt2, Gfra1, Gfra4, Gfus, Gga1,
Gga2, Gga3, Ggact, Ggct, Ggcx, Ggh, Ggn, Ggnbp1, Ggnbp2, Ggps1, Ggt1, Ggt5, Ggt6, Ggt7, Ggta1, Ghdc, Ghitm, Ghr, Gid4, Gid8, Gigyf2, Gimap1, Gimap4, Gimap6, Gimap8,
Gimap9, Gimd1, Gin1, Ginm1, Gins1, Gins2, Gins3, Gins4, Gipc1, Gipc2, Gipc3, Git1, Git2, Gja3, Gja4, Gjb1, Gjb2, Gjb4, Gjc1, Gjd2, Gk, Gk5, Gkap1, Gkn3, Gla,
Glb1l, Glb1l3, Glcci1, Glce, Gldc, Gle1, Glg1, Gli1, Gli2, Gli3, Glipr1, Glipr2, Glis1, Glis2, Glis3, Glmn, Glmp, Glod4, Glp1r, Glp2r, Glra1, Glrb, Glrp1, Glrx2, Glrx3,
Glrx5, Gls, Gls2, Glt1d1, Glt28d2, Glt8d1, Glt8d2, Gltd3, Gltp, Gltpd2, Glud1, Glul, Glyat, Glycam1, Glyctk, Glyr1, Gm10032, Gm10153, Gm10160, Gm10190, Gm10217, Gm10277, Gm10300, Gm10306, Gm10309,
Gm10382, Gm10384, Gm10392, Gm10447, Gm10549, Gm10563, Gm10642, Gm10643, Gm10644, Gm10699, Gm10715, Gm10717, Gm10718, Gm10719, Gm10720, Gm10721, Gm10722, Gm10750, Gm10754, Gm10762, Gm10778, Gm10800, Gm10840, Gm10912, Gm10941,
Gm10961, Gm10974, Gm11032, Gm11042, Gm11146, Gm11149, Gm11168, Gm11175, Gm11992, Gm12185, Gm12258, Gm12353, Gm13030, Gm13199, Gm13547, Gm13889, Gm14137, Gm14322, Gm14325, Gm14326, Gm14393, Gm14399, Gm14401, Gm14403, Gm14410,
Gm14412, Gm14548, Gm15446, Gm15737, Gm16253, Gm17268, Gm17364, Gm17455, Gm17482, Gm17535, Gm17571, Gm17604, Gm19426, Gm19684, Gm20390, Gm20403, Gm20422, Gm20431, Gm20441, Gm20449, Gm20458, Gm20481, Gm20503, Gm20517, Gm20518,
Gm20521, Gm20532, Gm20547, Gm20661, Gm20695, Gm20696, Gm20715, Gm21411, Gm21738, Gm21969, Gm21974, Gm21981, Gm21985, Gm21992, Gm266, Gm26920, Gm26938, Gm26965, Gm27021, Gm27029, Gm28036, Gm28041, Gm28042, Gm28043, Gm28044,
Gm28047, Gm28051, Gm28230, Gm28539, Gm28557, Gm28778, Gm29394, Gm29427, Gm29609, Gm2a, Gm3625, Gm3667, Gm37240, Gm37389, Gm37988, Gm38303, Gm42688, Gm42791, Gm42878, Gm42957, Gm43302, Gm43517, Gm43552, Gm43720, Gm43738,
Gm44503, Gm4861, Gm4871, Gm49342, Gm49486, Gm4952, Gm49948, Gm5084, Gm5089, Gm5108, Gm5113, Gm5148, Gm5150, Gm527, Gm5431, Gm5444, Gm5447, Gm5460, Gm5464, Gm5468, Gm5475, Gm5617, Gm5627, Gm5941, Gm6034,
Gm6658, Gm6899, Gm7008, Gm8113, Gm826, Gm8369, Gm9776, Gm9903, Gm9949, Gm9955, Gm9958, Gm9961, Gmcl1, Gmds, Gmeb1, Gmeb2, Gmfb, Gmfg, Gmip, Gmnn, Gmppa, Gmppb, Gmpr, Gmpr2, Gmps,
Gna11, Gna12, Gna13, Gna14, Gna15, Gnai1, Gnai2, Gnai3, Gnal, Gnao1, Gnaq, Gnas, Gnat2, Gnaz, Gnb1, Gnb1l, Gnb2, Gnb4, Gne, Gng10, Gng11, Gng12, Gng4, Gng5, Gng7,
Gng8, Gngt2, Gnl1, Gnl2, Gnl3, Gnl3l, Gnmt, Gnpat, Gnpda1, Gnpda2, Gnpnat1, Gnptab, Gnptg, Gns, Golga1, Golga2, Golga3, Golga4, Golga5, Golga7, Golgb1, Golim4, Golm1, Golm2, Golph3,
Golph3l, Golt1a, Golt1b, Gon4l, Gon7, Gopc, Gorab, Gorasp1, Gorasp2, Gosr1, Gosr2, Got1, Got2, Gp6, Gpaa1, Gpalpp1, Gpam, Gpank1, Gpat3, Gpat4, Gpatch1, Gpatch11, Gpatch2, Gpatch2l, Gpatch3,
Gpatch4, Gpatch8, Gpbar1, Gpbp1, Gpbp1l1, Gpc1, Gpc2, Gpc4, Gpc5, Gpc6, Gpcpd1, Gpd1, Gpd1l, Gpd2, Gphn, Gphr, Gpi1, Gpihbp1, Gpkow, Gpld1, Gpm6a, Gpn1, Gpn2, Gpn3, Gpnmb,
Gpr107, Gpr108, Gpr132, Gpr135, Gpr137, Gpr137b, Gpr137c, Gpr141, Gpr146, Gpr149, Gpr151, Gpr153, Gpr155, Gpr156, Gpr157, Gpr15lg, Gpr160, Gpr162, Gpr171, Gpr18, Gpr180, Gpr19, Gpr27, Gpr3, Gpr33,
Gpr35, Gpr39, Gpr45, Gpr55, Gpr63, Gpr75, Gpr84, Gpr85, Gpr88, Gprasp1, Gprasp3, Gprc5a, Gprc5b, Gprc5c, Gprc6a, Gprin3, Gps1, Gps2, Gpsm1, Gpsm2, Gpsm3, Gpt, Gpt2, Gpx1, Gpx4,
Gpx7, Gramd1a, Gramd1b, Gramd2a, Gramd2b, Gramd4, Grap, Grb10, Grb14, Grb2, Grb7, Grcc10, Grem2, Grhl1, Grhl3, Grhpr, Gria1, Gria2, Gria3, Grid2, Grid2ip, Grik5, Grin1, Grin2a, Grin2b,
Grin3b, Grina, Gripap1, Grk2, Grk3, Grk4, Grk5, Grk6, Grm4, Grm8, Grn, Grpel1, Grpel2, Grsf1, Grtp1, Grwd1, Gsap, Gsdma, Gsdmd, Gsdme, Gse1, Gsk3a, Gsk3b, Gskip, Gsn,
Gspt1, Gsr, Gss, Gsta1, Gsta2, Gsta3, Gsta4, Gsta5, Gstcd, Gstk1, Gstm1, Gstm2, Gstm3, Gstm4, Gstm5, Gstm6, Gstm7, Gsto1, Gsto2, Gstp1, Gstp3, Gstt1, Gstt2, Gstt3, Gstz1,
Gtf2a1, Gtf2a1l, Gtf2a2, Gtf2b, Gtf2e1, Gtf2e2, Gtf2f1, Gtf2f2, Gtf2h1, Gtf2h2, Gtf2h3, Gtf2h4, Gtf2h5, Gtf2i, Gtf2ird1, Gtf2ird2, Gtf3a, Gtf3c1, Gtf3c2, Gtf3c3, Gtf3c4, Gtf3c5, Gtf3c6, Gtpbp1, Gtpbp10,
Gtpbp2, Gtpbp3, Gtpbp4, Gtpbp6, Gtpbp8, Gtse1, Gucd1, Gucy1b2, Guf1, Guk1, Gulo, Gulp1, Gusb, Gvin1, Gxylt1, Gxylt2, Gyg1, Gypa, Gypc, Gys1, Gys2, Gzf1, H13, H1f0, H1f1,
H1f10, H1f2, H1f3, H1f4, H1f8, H2-Aa, H2-DMb2, H2-Eb2, H2-K1, H2-Ob, H2-Q1, H2-Q10, H2-Q2, H2-Q4, H2-Q6, H2-Q7, H2-T10, H2-T13, H2-T22, H2-T23, H2-T24, H2-T5, H2ac11, H2ac13, H2ac18,
H2ac20, H2ac21, H2ac22, H2ac23, H2ac25, H2ac4, H2ac6, H2ac7, H2ac8, H2aj, H2ax, H2az1, H2az2, H2bc14, H2bc18, H2bc21, H2bc22, H2bc3, H2bc4, H2bc7, H2bc9, H2bl1, H3-3a, H3c1, H3c2,
H4c1, H60b, H6pd, Haao, Habp2, Habp4, Hacd1, Hacd2, Hacd3, Hacd4, Hace1, Hacl1, Hacl2, Hadh, Hadha, Hadhb, Hagh, Hal, Hamp, Hao1, Hao2, Hap1, Hapln4, Harbi1, Hars1,
Hars2, Has1, Has3, Haspin, Hat1, Haus1, Haus2, Haus3, Haus4, Haus5, Haus6, Haus7, Haus8, Havcr1, Havcr2, Hax1, Hbegf, Hbp1, Hbs1l, Hc, Hcar2, Hccs, Hcfc1, Hcfc1r1, Hcfc2,
Hcls1, Hcn1, Hcn3, Hcn4, Hcrtr1, Hcst, Hdac1, Hdac10, Hdac11, Hdac3, Hdac4, Hdac5, Hdac6, Hdac7, Hdac8, Hdc, Hddc2, Hddc3, Hdgf, Hdgfl2, Hdgfl3, Hdhd2, Hdhd3, Hdhd5, Hdlbp,
Heatr1, Heatr3, Heatr5a, Heatr5b, Heatr6, Hebp1, Hebp2, Heca, Hectd1, Hectd2, Hectd3, Hectd4, Hecw2, Heg1, Helb, Hells, Helq, Helz, Helz2, Hemk1, Hemk2, Hepacam2, Herc1, Herc2, Herc3,
Herc4, Herc6, Herpud1, Herpud2, Hes1, Hes6, Hexa, Hexb, Hexd, Hexim1, Hexim2, Hey2, Heyl, Hfe, Hfm1, Hgd, Hgf, Hgfac, Hgs, Hgsnat, Hhex, Hibadh, Hibch, Hic1, Hic2,
Hid1, Hif1a, Hif1an, Higd1a, Hikeshi, Hilpda, Hinfp, Hint1, Hint2, Hint3, Hip1, Hip1r, Hipk1, Hipk2, Hipk3, Hira, Hirip3, Hist1h2ap, Hivep1, Hivep2, Hivep3, Hjurp, Hjv, Hk1, Hk2,
Hk3, Hlcs, Hlf, Hltf, Hlx, Hmbox1, Hmbs, Hmces, Hmcn2, Hmg20a, Hmg20b, Hmga1, Hmga2, Hmgb1, Hmgb2, Hmgb3, Hmgb4, Hmgcl, Hmgcr, Hmgcs1, Hmgcs2, Hmgn1, Hmgn2, Hmgn3, Hmgn5,
Hmgxb3, Hmgxb4, Hmmr, Hmox1, Hmx1, Hnf1a, Hnf1b, Hnf4a, Hnmt, Hnrnpa0, Hnrnpa1, Hnrnpa2b1, Hnrnpa3, Hnrnpab, Hnrnpc, Hnrnpd, Hnrnpdl, Hnrnpf, Hnrnph1, Hnrnph2, Hnrnph3, Hnrnpk, Hnrnpl, Hnrnpll, Hnrnpm,
Hnrnpr, Hnrnpu, Hnrnpul1, Hnrnpul2, Hoga1, Homer1, Homer2, Homer3, Homez, Hook1, Hook2, Hook3, Hopx, Hormad2, Hoxa1, Hoxa10, Hoxa2, Hoxa3, Hoxa4, Hoxa5, Hoxa7, Hoxb13, Hoxb6, Hoxc4, Hoxc6,
Hoxc8, Hoxd13, Hoxd3, Hoxd4, Hoxd8, Hoxd9, Hp, Hp1bp3, Hpca, Hpcal1, Hpd, Hpdl, Hpf1, Hpgd, Hpgds, Hpn, Hps1, Hps3, Hps4, Hps5, Hps6, Hpse, Hpx, Hr, Hras,
Hrct1, Hrg, Hrh1, Hrh2, Hrh3, Hs1bp3, Hs2st1, Hs3st1, Hs3st2, Hs3st3b1, Hs3st6, Hs6st1, Hs6st2, Hs6st3, Hsbp1, Hscb, Hsd11b1, Hsd11b2, Hsd17b10, Hsd17b11, Hsd17b12, Hsd17b13, Hsd17b14, Hsd17b2, Hsd17b4,
Hsd17b7, Hsd17b8, Hsd3b1, Hsd3b3, Hsd3b6, Hsd3b7, Hsdl1, Hsdl2, Hsf1, Hsf2, Hsf2bp, Hsf4, Hsf5, Hsp90aa1, Hsp90ab1, Hsp90b1, Hspa12a, Hspa12b, Hspa13, Hspa14, Hspa1a, Hspa1b, Hspa1l, Hspa2, Hspa4,
Hspa4l, Hspa5, Hspa8, Hspa9, Hspb1, Hspb2, Hspb6, Hspb7, Hspb8, Hspb9, Hspbap1, Hspbp1, Hspd1, Hspe1, Hsph1, Htatip2, Htatsf1, Htr1b, Htr1d, Htr2b, Htr5b, Htr6, Htr7, Htra1, Htra2,
Htra3, Htra4, Hunk, Hus1, Huwe1, Hvcn1, Hyal1, Hyal2, Hyal3, Hyal5, Hyal6, Hycc1, Hycc2, Hyi, Hyls1, Hyou1, Hypk, Iah1, Iars1, Iars2, Iba57, Ibtk, Ica1, Icam1, Icam2,
Icam5, Ice1, Ice2, Icmt, Icosl, Id1, Id2, Id3, Id4, Ide, Idh1, Idh2, Idh3b, Idh3g, Idi1, Idnk, Ido2, Ids, Idua, Ier2, Ier3, Ier3ip1, Ier5, Iffo1, Iffo2,
Ifi203, Ifi204, Ifi206, Ifi207, Ifi208, Ifi211, Ifi27, Ifi27l2b, Ifi35, Ifi47, Ifih1, Ifit1, Ifit1bl1, Ifit1bl2, Ifit2, Ifit3, Ifit3b, Ifitm10, Ifitm2, Ifitm3, Ifitm6, Ifitm7, Ifna1, Ifna11, Ifnar1,
Ifnar2, Ifngr1, Ifngr2, Ifrd1, Ifrd2, Ift122, Ift140, Ift172, Ift20, Ift22, Ift25, Ift27, Ift38, Ift46, Ift52, Ift54, Ift56, Ift57, Ift70a1, Ift70a2, Ift70b, Ift74, Ift80, Ift81, Ift88,
Iftap, Igf1, Igf1r, Igf2, Igf2bp1, Igf2bp2, Igf2bp3, Igf2r, Igfals, Igfbp1, Igfbp2, Igfbp3, Igfbp4, Igfbp5, Igfbp6, Igfbp7, Ighmbp2, Ighv1-58, Ighv1-67, Igkv3-5, Igsf11, Igsf3, Igsf5, Igsf6, Igsf8,
Igsf9, Igtp, Ihh, Iigp1, Iigp1c, Ik, Ikbip, Ikbkb, Ikbke, Ikbkg, Ikzf2, Ikzf3, Ikzf4, Ikzf5, Il10ra, Il10rb, Il11ra1, Il13ra1, Il13ra2, Il15, Il15ra, Il16, Il17ra, Il17rb, Il17rc,
Il17rd, Il17re, Il18bp, Il18rap, Il1a, Il1b, Il1r1, Il1rap, Il1rl1, Il1rl2, Il1rn, Il20rb, Il21r, Il22ra1, Il22ra2, Il23a, Il23r, Il27ra, Il2rb, Il31ra, Il33, Il34, Il3ra, Il4i1, Il4ra,
Il6, Il6ra, Il6st, Il7, Il7r, Il9r, Ildr1, Ildr2, Ilf2, Ilf3, Ilk, Ilkap, Ilrun, Immp1l, Immp2l, Immt, Imp3, Imp4, Impa1, Impa2, Impact, Impdh1, Impdh2, Ina, Inafm1,
Inafm2, Inava, Inca1, Incenp, Inf2, Ing1, Ing2, Ing3, Ing4, Ing5, Inha, Inhba, Inhbb, Inhbc, Inhbe, Inhca, Inip, Inka1, Inka2, Inmt, Ino80, Ino80b, Ino80c, Ino80d, Ino80e,
Inpp1, Inpp4a, Inpp4b, Inpp5a, Inpp5b, Inpp5d, Inpp5e, Inpp5f, Inpp5k, Inppl1, Insc, Insig1, Insig2, Insl6, Insr, Insrr, Insyn1, Ints1, Ints10, Ints11, Ints12, Ints13, Ints14, Ints2, Ints3,
Ints4, Ints5, Ints6, Ints7, Ints8, Ints9, Intu, Invs, Ip6k1, Ip6k2, Ipmk, Ipo11, Ipo13, Ipo4, Ipo5, Ipo7, Ipo8, Ipo9, Ipp, Ippk, Iqank1, Iqcb1, Iqcc, Iqce, Iqcg,
Iqch, Iqck, Iqgap1, Iqgap2, Iqgap3, Iqsec1, Iqsec2, Iqsec3, Iqub, Irag2, Irak1, Irak1bp1, Irak2, Irak3, Irak4, Ireb2, Irf1, Irf2, Irf2bp1, Irf2bp2, Irf2bpl, Irf3, Irf4, Irf5, Irf6,
Irf7, Irf8, Irf9, Irgm1, Irgm2, Irgq, Irs1, Irs2, Irs3, Irx1, Irx2, Irx3, Irx4, Irx5, Isca1, Isca2, Iscu, Isg15, Isg20, Isg20l2, Isl1, Islr, Islr2, Ism1, Ism2,
Isoc1, Isoc2a, Isoc2b, Ist1, Isy1, Isyna1, Itch, Itfg1, Itfg2, Itga1, Itga10, Itga2b, Itga3, Itga4, Itga5, Itga6, Itga7, Itga9, Itgal, Itgam, Itgav, Itgax, Itgb1, Itgb1bp1, Itgb1bp2,
Itgb2, Itgb3, Itgb3bp, Itgb4, Itgb5, Itgb6, Itih1, Itih2, Itih3, Itih4, Itih5, Itm2b, Itm2c, Itpa, Itpk1, Itpka, Itpkb, Itpkc, Itpr1, Itpr2, Itpr3, Itprid2, Itprip, Itpripl1, Itsn1,
Itsn2, Ivd, Ivns1abp, Iws1, Iyd, Izumo1, Izumo4, Jade1, Jade2, Jade3, Jag1, Jagn1, Jak1, Jak2, Jak3, Jakmip1, Jam2, Jarid2, Jazf1, Jcad, Jdp2, Jkamp, Jkampl, Jmjd1c, Jmjd4,
Jmjd6, Jmjd7, Jmjd8, Jmy, Josd1, Josd2, Jph1, Jph3, Jpt1, Jpt2, Jrkl, Jtb, Jun, Junb, Jup, Kalrn, Kank1, Kank2, Kank3, Kank4, Kansl1, Kansl1l, Kansl2, Kansl3, Kantr,
Kars1, Kash5, Kat14, Kat2a, Kat2b, Kat5, Kat6a, Kat6b, Kat7, Kat8, Katna1, Katnal1, Katnal2, Katnb1, Katnbl1, Katnip, Kazald1, Kazn, Kbtbd11, Kbtbd12, Kbtbd2, Kbtbd3, Kbtbd4, Kbtbd6, Kbtbd7,
Kbtbd8, Kcmf1, Kcna4, Kcna6, Kcnab1, Kcnab2, Kcnab3, Kcnb1, Kcnb2, Kcnc1, Kcnc3, Kcnc4, Kcnd3, Kcnh1, Kcnh2, Kcnh3, Kcnh4, Kcnh6, Kcnip2, Kcnip3, Kcnip4, Kcnj12, Kcnj15, Kcnj2, Kcnj3,
Kcnj4, Kcnj8, Kcnk1, Kcnk10, Kcnk15, Kcnk2, Kcnk5, Kcnk6, Kcnma1, Kcnmb3, Kcnmb4, Kcnn1, Kcnn2, Kcnn4, Kcnq1, Kcnq2, Kcnq3, Kcnt1, Kcnt2, Kcnv1, Kcp, Kctd1, Kctd10, Kctd11, Kctd12,
Kctd13, Kctd15, Kctd17, Kctd18, Kctd2, Kctd20, Kctd21, Kctd3, Kctd5, Kctd6, Kctd7, Kctd8, Kctd9, Kdelr1, Kdelr2, Kdelr3, Kdf1, Kdg4, Kdm1a, Kdm1b, Kdm2b, Kdm3a, Kdm3b, Kdm4a, Kdm4b,
Kdm4c, Kdm4d, Kdm5a, Kdm5b, Kdm5c, Kdm6a, Kdm6b, Kdm7a, Kdm8, Kdsr, Keap1, Keg1, Khdc4, Khdrbs1, Khdrbs2, Khdrbs3, Khk, Khnyn, Khsrp, Kiaa0100, Kiaa0895, Kiaa1522, Kidins220, Kif11, Kif12,
Kif13a, Kif13b, Kif14, Kif15, Kif16b, Kif17, Kif18a, Kif19a, Kif1b, Kif1c, Kif20a, Kif20b, Kif21a, Kif21b, Kif22, Kif23, Kif24, Kif26a, Kif26b, Kif2a, Kif2c, Kif3a, Kif3b, Kif3c, Kif5a,
Kif5b, Kif5c, Kif7, Kif9, Kifap3, Kifbp, Kifc1, Kifc2, Kifc3, Kifc5b, Kin, Kirrel1, Kiss1, Kiss1r, Kit, Kitl, Kiz, Kl, Klb, Klc1, Klc2, Klc3, Klc4, Klf10, Klf11,
Klf13, Klf15, Klf16, Klf2, Klf3, Klf4, Klf5, Klf7, Klf9, Klhdc1, Klhdc10, Klhdc2, Klhdc3, Klhdc4, Klhdc7a, Klhdc8a, Klhdc8b, Klhl10, Klhl11, Klhl12, Klhl13, Klhl15, Klhl17, Klhl18, Klhl2,
Klhl20, Klhl21, Klhl22, Klhl24, Klhl25, Klhl26, Klhl28, Klhl29, Klhl3, Klhl33, Klhl35, Klhl36, Klhl38, Klhl4, Klhl42, Klhl6, Klhl7, Klhl8, Klhl9, Klk13, Klk1b11, Klk1b4, Klk1b5, Klk9, Klkb1,
Klra1, Klra2, Klra7, Klrb1c, Klri2, Kmo, Kmt2a, Kmt2b, Kmt2d, Kmt2e, Kmt5a, Kmt5b, Kmt5c, Kndc1, Kng1, Kng2, Knl1, Knop1, Knstrn, Kntc1, Kpna1, Kpna2, Kpna3, Kpna4, Kpna6,
Kpna7, Kpnb1, Kptn, Krabd3, Kras, Krcc1, Kremen1, Kri1, Krit1, Krr1, Krt13, Krt18, Krt23, Krt31, Krt4, Krt71, Krt8, Krt80, Krt87, Krtap1-5, Krtap13-22, Krtap16-1, Krtap24-1, Krtap26-1, Krtap8-1,
Krtcap2, Krtcap3, Ksr1, Kti12, Ktn1, Kxd1, Ky, Kyat1, Kyat3, Kynu, L1cam, L2hgdh, L3hypdh, L3mbtl1, L3mbtl3, L3mbtl4, Lacc1, Lactb, Lactb2, Lad1, Lag3, Lair1, Lalba, Lama3, Lama4,
Lama5, Lamb1, Lamb2, Lamb3, Lamc1, Lamc3, Lamp1, Lamp2, Lamtor1, Lamtor2, Lamtor3, Lamtor4, Lamtor5, Lancl1, Lancl2, Lap3, Laptm4a, Laptm4b, Large1, Large2, Larp1, Larp1b, Larp4, Larp4b, Larp6,
Larp7, Lars1, Lars2, Las1l, Lasp1, Lat2, Lats1, Lats2, Lbh, Lbhd1, Lbp, Lbr, Lbx2, Lca5, Lca5l, Lcat, Lck, Lclat1, Lcmt1, Lcmt2, Lcn2, Lcor, Lcorl, Lcp1, Lcp2,
Lctl, Ldah, Ldb1, Ldb2, Ldb3, Ldha, Ldhb, Ldhd, Ldlr, Ldlrad3, Ldlrad4, Ldlrap1, Leap2, Lect2, Lef1, Lefty1, Leg1, Lekr1, Lemd1, Lemd2, Lemd3, Leng1, Leng8, Leng9, Leo1,
Lepr, Leprot, Leprotl1, Letm1, Letm2, Letmd1, Lfng, Lgals1, Lgals3, Lgals3bp, Lgals4, Lgals7, Lgals8, Lgals9, Lgalsl, Lgi1, Lgi3, Lgi4, Lgr4, Lgr5, Lgr6, Lgsn, Lhfpl2, Lhfpl3, Lhfpl5,
Lhfpl6, Lhfpl7, Lhpp, Lhx1, Lhx2, Lhx3, Lhx4, Lhx6, Lhx9, Lias, Lif, Lifr, Lig1, Lig3, Lig4, Lilra6, Lilrb4a, Lilrb4b, Lima1, Limch1, Limd1, Limd2, Lime1, Limk1, Limk2,
Lims1, Lims2, Lin37, Lin52, Lin54, Lin7a, Lin7c, Lin9, Lingo1, Lingo2, Lingo3, Lins1, Lipc, Lipe, Liph, Lipm, Lipn, Lipt1, Lipt2, Litaf, Lix1, Lix1l, Llgl1, Llgl2, Llph,
Lman1, Lman2, Lman2l, Lmbr1, Lmbr1l, Lmbrd1, Lmbrd2, Lmcd1, Lmf1, Lmf2, Lmln, Lmna, Lmnb1, Lmnb2, Lmntd1, Lmo2, Lmo3, Lmo4, Lmo7, Lmtk2, Lmtk3, Lmx1a, Lnpep, Lnpk, Lnx1,
Lnx2, Lonp1, Lonp2, Lonrf1, Lonrf2, Lonrf3, Lox, Loxl1, Loxl3, Loxl4, Lpar1, Lpar3, Lpar6, Lpcat1, Lpcat2, Lpcat2b, Lpcat3, Lpcat4, Lpgat1, Lpin1, Lpin2, Lpin3, Lpl, Lpp, Lpxn,
Lrat, Lratd1, Lratd2, Lrba, Lrch1, Lrch2, Lrch3, Lrch4, Lrfn1, Lrfn2, Lrfn3, Lrfn4, Lrg1, Lrguk, Lrif1, Lrig1, Lrig2, Lrig3, Lrmda, Lrp1, Lrp10, Lrp11, Lrp12, Lrp2bp, Lrp3,
Lrp4, Lrp5, Lrp6, Lrp8, Lrpap1, Lrpprc, Lrr1, Lrrc1, Lrrc14, Lrrc15, Lrrc18, Lrrc2, Lrrc20, Lrrc23, Lrrc24, Lrrc25, Lrrc27, Lrrc28, Lrrc3, Lrrc32, Lrrc36, Lrrc39, Lrrc4, Lrrc40, Lrrc41,
Lrrc42, Lrrc45, Lrrc46, Lrrc47, Lrrc49, Lrrc51, Lrrc56, Lrrc57, Lrrc58, Lrrc59, Lrrc61, Lrrc63, Lrrc66, Lrrc7, Lrrc73, Lrrc74b, Lrrc75a, Lrrc75b, Lrrc8a, Lrrc8b, Lrrc8c, Lrrc8d, Lrrcc1, Lrrfip1, Lrrfip2,
Lrriq3, Lrrk1, Lrrk2, Lrrn1, Lrrn2, Lrrn3, Lrrn4cl, Lrrtm1, Lrrtm4, Lrsam1, Lrtm1, Lrtm2, Lrwd1, Lsg1, Lsm1, Lsm10, Lsm11, Lsm12, Lsm14a, Lsm14b, Lsm2, Lsm3, Lsm4, Lsm5, Lsm6,
Lsm7, Lsm8, Lsp1, Lsr, Lss, Lta4h, Ltb, Ltb4r1, Ltb4r2, Ltbp1, Ltbp2, Ltbp4, Ltbr, Ltf, Ltk, Ltn1, LTO1, Ltv1, Luc7l, Luc7l2, Luc7l3, Lurap1, Lurap1l, Luzp1, Lxn,
Ly6e, Ly6g2, Ly6g6d, Ly6h, Ly6l, Ly75, Ly86, Ly9, Ly96, Lyar, Lyl1, Lyn, Lynx1, Lypd6, Lypd8, Lypla1, Lypla2, Lyplal1, Lyrm1, Lyrm2, Lyrm4, Lyrm7, Lyrm9, Lyset, Lysmd1,
Lysmd2, Lysmd3, Lysmd4, Lyst, Lyve1, Lyz1, Lyz2, Lyz3, Lyzl6, Lzic, Lztfl1, Lztr1, Lzts1, Lzts2, Lzts3, M6pr, Mab21l2, Mab21l4, Macf1, Macir, Maco1, Macrod1, Macrod2, Macroh2a1, Mad1l1,
Mad2l1, Mad2l1bp, Mad2l2, Madd, Maea, Mael, Maf, Maf1, Mafa, Mafb, Maff, Mafg, Mafk, Mageb3, Maged2, Magee1, Mageh1, Magi1, Magi2, Magi3, Magix, Magoh, Magohb, Magt1, Maip1,
Mak, Mak16, Mal, Mal2, Malsu1, Malt1, Mamdc2, Mamdc4, Maml1, Maml3, Mamld1, Mamstr, Man1a, Man1a2, Man1b1, Man1c1, Man2a1, Man2a2, Man2b1, Man2b2, Man2c1, Manba, Manbal, Manea, Manf,
Mansc1, Mansc4, Maoa, Maob, Map10, Map1a, Map1b, Map1lc3a, Map1lc3b, Map1s, Map2, Map2k1, Map2k2, Map2k3, Map2k4, Map2k5, Map2k6, Map2k7, Map3k1, Map3k10, Map3k11, Map3k12, Map3k14, Map3k15, Map3k2,
Map3k20, Map3k21, Map3k3, Map3k4, Map3k5, Map3k6, Map3k7, Map3k7cl, Map3k8, Map4, Map4k1, Map4k2, Map4k3, Map4k4, Map4k5, Map6, Map6d1, Map7, Map7d1, Map7d2, Map9, Mapda, Mapk1, Mapk11, Mapk12,
Mapk14, Mapk15, Mapk1ip1, Mapk1ip1l, Mapk3, Mapk6, Mapk7, Mapk8, Mapk8ip2, Mapk8ip3, Mapk9, Mapkap1, Mapkapk2, Mapkapk3, Mapkapk5, Mapkbp1, Mapre1, Mapre2, Mapre3, Mapt, Marchf1, Marchf10, Marchf11, Marchf2, Marchf3,
Marchf4, Marchf5, Marchf6, Marchf7, Marchf8, Marcks, Marcksl1, Marf1, Mark2, Mark3, Mark4, Mars1, Mars2, Marveld1, Marveld2, Maskbp3, Masp1, Masp2, Mast1, Mast2, Mast3, Mast4, Mastl, Mat1a, Mat2a,
Mat2b, Matcap1, Matk, Matn2, Matn3, Matr3, Mau2, Mavs, Max, Mb21d2, Mbd2, Mbd3, Mbd4, Mbd5, Mbd6, Mbip, Mbl1, Mbl2, Mblac1, Mblac2, Mbnl1, Mbnl2, Mbnl3, Mboat1, Mboat2,
Mboat7, Mbp, Mbtd1, Mbtps1, Mbtps2, Mcat, Mcc, Mccc1, Mcee, Mcemp1, Mcf2l, Mcfd2, Mcidas, Mcl1, Mcm10, Mcm3, Mcm3ap, Mcm4, Mcm6, Mcm7, Mcm8, Mcmbp, Mcmdc2, Mcoln1, Mcoln2,
Mcoln3, Mcph1, Mcrip1, Mcrip2, Mcrs1, Mctp1, Mctp2, Mcts1, Mcts2, Mcu, Mcub, Mcur1, Mdc1, Mdfi, Mdfic, Mdga1, Mdga2, Mdh1, Mdh1b, Mdh2, Mdk, Mdm2, Mdm4, Mdn1, Mdp1,
Me1, Me2, Me3, Mea1, Meaf6, Meak7, Mecom, Mecp2, Mecr, Med1, Med10, Med11, Med12, Med12l, Med13, Med13l, Med14, Med15, Med16, Med17, Med18, Med19, Med20, Med21, Med22,
Med24, Med25, Med26, Med27, Med28, Med29, Med30, Med31, Med4, Med6, Med7, Med8, Med9, Medag, Mef2a, Mef2c, Mef2d, Mefv, Megf11, Megf6, Megf8, Megf9, Mei1, Meig1, Meiob,
Meioc, Meiosin, Meis1, Meis2, Meis3, Melk, Meltf, Memo1, Men1, Meox1, Mep1a, Mep1b, Mepce, Mertk, Mesd, Mesp2, Mest, Met, Metap1, Metap1d, Metap2, Metrn, Metrnl, Mettl1, Mettl13,
Mettl14, Mettl15, Mettl16, Mettl17, Mettl18, Mettl2, Mettl21a, Mettl22, Mettl23, Mettl25, Mettl25b, Mettl26, Mettl27, Mettl28, Mettl3, Mettl4, Mettl5, Mettl6, Mettl8, Mettl9, Mex3b, Mex3c, Mex3d, Mfap1a, Mfap1b,
Mfap2, Mfap3, Mfap3l, Mfap4, Mfap5, Mff, Mfge8, Mfhas1, Mfn1, Mfn2, Mfng, Mfsd1, Mfsd11, Mfsd12, Mfsd2a, Mfsd2b, Mfsd6, Mfsd8, Mga, Mgam, Mgat1, Mgat2, Mgat3, Mgat4a, Mgat4b
